Organism: Homo sapiens
Source: miEAA, GO Annotations indirect mature

microRNAs (84):
- hsa-miR-1273h-5p
- hsa-miR-1306-5p
- hsa-miR-149-3p
- hsa-miR-149-5p
- hsa-miR-188-5p
- hsa-miR-1910-3p
- hsa-miR-200c-5p
- hsa-miR-2467-3p
- hsa-miR-302a-5p
- hsa-miR-30b-3p
- hsa-miR-30c-1-3p
- hsa-miR-30c-2-3p
- hsa-miR-3120-5p
- hsa-miR-3121-3p
- hsa-miR-3124-3p
- hsa-miR-3160-3p
- hsa-miR-3163
- hsa-miR-331-3p
- hsa-miR-3664-5p
- hsa-miR-3689a-3p
- hsa-miR-3689b-3p
- hsa-miR-3689c
- hsa-miR-3692-3p
- hsa-miR-3714
- hsa-miR-371b-5p
- hsa-miR-373-5p
- hsa-miR-377-5p
- hsa-miR-3929
- hsa-miR-412-3p
- hsa-miR-4257
- hsa-miR-4329
- hsa-miR-4432
- hsa-miR-4478
- hsa-miR-4486
- hsa-miR-4487
- hsa-miR-4522
- hsa-miR-4524a-3p
- hsa-miR-4524b-3p
- hsa-miR-455-3p
- hsa-miR-4649-5p
- hsa-miR-4704-5p
- hsa-miR-4728-5p
- hsa-miR-4768-3p
- hsa-miR-4780
- hsa-miR-484
- hsa-miR-485-5p
- hsa-miR-508-5p
- hsa-miR-550a-3p
- hsa-miR-558
- hsa-miR-5692a
- hsa-miR-589-3p
- hsa-miR-605-3p
- hsa-miR-6086
- hsa-miR-6125
- hsa-miR-616-5p
- hsa-miR-623
- hsa-miR-6499-3p
- hsa-miR-6511a-5p
- hsa-miR-6512-3p
- hsa-miR-6515-3p
- hsa-miR-6516-5p
- hsa-miR-661
- hsa-miR-6720-5p
- hsa-miR-6729-5p
- hsa-miR-6754-3p
- hsa-miR-6779-5p
- hsa-miR-6780a-5p
- hsa-miR-6780b-3p
- hsa-miR-6785-5p
- hsa-miR-6788-5p
- hsa-miR-6799-5p
- hsa-miR-6822-3p
- hsa-miR-6837-3p
- hsa-miR-6849-3p
- hsa-miR-6866-3p
- hsa-miR-6883-5p
- hsa-miR-6884-5p
- hsa-miR-6888-3p
- hsa-miR-7106-5p
- hsa-miR-760
- hsa-miR-766-3p
- hsa-miR-8057
- hsa-miR-887-5p
- hsa-miR-939-3p

microRNA set: termination of RNA polymerase III transcription (GO:0006386)
